Vitamin K epoxide reductase complex 1 (VKORC1)
Therapeutic Target Database, successful target

Gene: VKORC1
Synonyms: Vitamin K1 2,3-epoxide reductase subunit 1; VKORC1; VKOR; UNQ308/PRO351; MSTP576; MSTP134
Class: Short-chain dehydrogenases reductase
EC number: EC 1.17.4.4
Function: Involved invitamin K metabolism. Catalytic subunit of the vitamin K epoxide reductase (VKOR) complex which reduces inactive vitamin K 2,3-epoxide to active vitamin K. Vitamin K is required for the gamma-carboxylation of various proteins, including clotting factors, and is required for normal blood coagulation, but also for normal bone development.

Drugs by highest clinical status
Approved: Dicumarol (inhibitor); Acenocoumarol (inhibitor); Phenindione (inhibitor); Warfarin (inhibitor); Phenprocoumon (inhibitor)
Phase 3: Tecarfarin (inhibitor)
